# histone deacetylation (GO:0016575)

Organism: Danio rerio
Source: FishEnrichr library GO Biological Process 2018
Set type: genes annotated to a Gene Ontology biological process

Genes (21):
prdm5, mta3, tbl1xr1a, hdac1, tbl1x, tbl1xr1b, mier3a, mier1b, suds3, brms1, brms1la, sin3aa, sin3b, brms1lb, mta2, sin3ab, mier1a, mier2, mta1, mier3b, morf4l1
